Organism: Homo sapiens
Source: DGIdb

Targets (8):
- HTR2C (5-hydroxytryptamine receptor 2C): inhibitor; ChEMBL
- ADRA1D (adrenoceptor alpha 1D): inhibitor; ChEMBL
- ADRA1B (adrenoceptor alpha 1B): inhibitor; ChEMBL
- ADRA1A (adrenoceptor alpha 1A): inhibitor; ChEMBL
- HRH1 (histamine receptor H1): inhibitor; ChEMBL
- SLC6A2 (solute carrier family 6 member 2): inhibitor; ChEMBL
- HTR2A (5-hydroxytryptamine receptor 2A): inhibitor; ChEMBL
- DRD2 (dopamine receptor D2): inhibitor; ChEMBL

Compound: TRIMIPRAMINE MALEATE
